hypoxanthine transport
Gallus gallus, Gene Ontology annotations

The directed movement of hypoxanthine, 6-hydroxypurine, into, out of or within a cell, or between cells, by means of some agent such as a transporter or pore.

Identifier: GO:0035344
Synonyms: 6-hydroxypurine transport; hypoxanthine transmembrane transport
Parent terms: is a purine nucleobase transport
Aspect: biological process
Evidence codes: IEA electronic annotation

Genes annotated directly (3):
- SLC29A1 (solute carrier family 29 member 1): involved in, IEA
- SLC43A3 (solute carrier family 43 member 3): involved in, IEA
- SLC23A3 (solute carrier family 23 member 3): involved in, IEA
